Compounds and their targets, Probes & Drugs
Organism: Homo sapiens

US9024044, 2: TMPRSS15 (biochemical pActivity 9.14); PRSS1 (biochemical pActivity 8.39)
US8609715, A-26: TMPRSS15 (biochemical pActivity 9.17); PRSS1 (biochemical pActivity 8.64)
US9346821, B-42: TMPRSS15 (biochemical pActivity 9.21); PRSS1 (biochemical pActivity 9.09)
US9024044, 4: TMPRSS15 (biochemical pActivity 9.34); PRSS1 (biochemical pActivity 9.12)
US9346821, B-13: TMPRSS15 (biochemical pActivity 9.37); PRSS1 (biochemical pActivity 9.54)
US9024044, 1: TMPRSS15 (biochemical pActivity 9.85); PRSS1 (biochemical pActivity 9.21)
sucunamostat: TMPRSS15 (inhibitor; biochemical pActivity 8.27)
PD194532: TMPRSS15 (inhibitor; covalent)
Antidepressant agent 1: TMPRSS2 (biochemical pActivity 5.57)
I-432: TMPRSS2 (inhibitor; biochemical pActivity 9.05); ST14 (inhibitor; biochemical pActivity 8.7)
MM3122: TMPRSS2 (inhibitor; biochemical pActivity 9.37)
N-0920: TMPRSS2 (inhibitor; biochemical pActivity 9.46; cellular pActivity 9.46)
PD217344: TMPRSS4 (biochemical pActivity 4.3)
PD061422: TMPRSS4 (biochemical pActivity 4.89)
PD243765: TMPRSS4 (biochemical pActivity 4.92); P2RX1 (cellular pActivity 5.6)
UCB-6876: TNF (biochemical pActivity 4.66); TSHR (biochemical pActivity 4.6)
Y2641: TNF (biochemical pActivity 4.73); TNFSF11 (biochemical pActivity 5.4)
Benpyrine: TNF (biochemical pActivity 5.04)
WAY-314936: TNF (biochemical pActivity 5.5); NOD1 (biochemical pActivity 5.55; cellular pActivity 5.55); NOD2 (cellular pActivity 5.42)
PD227717: TNF (biochemical pActivity 5.68); NOD1 (biochemical pActivity 5.62)
PD218398: TNF (biochemical pActivity 5.72)
JNJ525: TNF (biochemical pActivity 5.94)
TETRAFLUOROTHALIMIDE(2): TNF (biochemical pActivity 6.4); CRBN (biochemical pActivity 5.22)
C 87: TNF (biochemical pActivity 6.96)
linperlisib: TNF (biochemical pActivity 7.18); PIK3CD (inhibitor; biochemical pActivity 8.62; cellular pActivity 8.19)
GANODERIC ACID D: TNF (biochemical pActivity 7.73)
UCB-9260: TNF (biochemical pActivity 7.89; cellular pActivity 6.7)
GANODERIC ACID B: TNF (biochemical pActivity 8.05); ACHE (biochemical pActivity 4.64)
GANODERIC ACID A: TNF (biochemical pActivity 8.07); MDM2 (biochemical pActivity 4.89)
GANODERIC ACID F: TNF (biochemical pActivity 8.57)
GANODERIC ACID H: TNF (biochemical pActivity 8.61)
EJMC-1: TNF (cellular pActivity 4.36)
ORTATAXEL: TNF (inhibitor)
CAMOBUCOL: TNF (inhibitor)
Influenza HA (307-319): TNFRSF10A (biochemical pActivity 7.1); HLA-DRB1 (cellular pActivity 8.4)
Bioymifi: TNFRSF10B (binding agent)
compound 1 [PMID: 24930776]: TNFRSF4 (binding agent; biochemical pActivity 5.92)
SPD304: TNFSF11 (biochemical pActivity 4.86; cellular pActivity 6.0); TNF (biochemical pActivity 5.12; cellular pActivity 5.06); TNFRSF1A (biochemical pActivity 4.66)
Y1693: TNFSF11 (biochemical pActivity 5.3)
DIOXANE: TNFSF13B (inhibitor)
